GO term: anchoring junction
Species: Macaca mulatta
Database: Gene Ontology annotations
Description: A cell junction that mechanically attaches a cell (and its cytoskeleton) to neighboring cells or to the extracellular matrix.
Identifier: GO:0070161
Synonyms: anchoring cell junction
Parent terms: is a cell junction
Child terms with annotated genes: cell-cell junction (432); cell-substrate junction (151)
Aspect: cellular component
Further genes annotated only to more specific terms: 489
Evidence codes: IBA biological aspect of ancestor; IEA electronic annotation; ISS sequence or structural similarity

Genes annotated directly (3):
- BBLN (bublin coiled coil protein): is active in, IBA
- CXCR4 (C-X-C motif chemokine receptor 4): located in, IEA; ISS
- DSTYK (dual serine/threonine and tyrosine protein kinase): located in, IEA; ISS

Genes annotated directly: located in, IEA (78):
A0A5F8ATV9 ADA ADGRL3 AJUBA AMOT AMOTL1 ARFGAP3 ARHGAP21 ARHGAP24 BAIAP2L2 CADM3 CD2AP CD53 CD99L2 CDC42BPB CDH5 CDHR2 CLCA2 CLIC4 CTNNA3 CTNND2 DBN1 DLG1 DLG5 DNMBP
EPB41L4B FAT2 FBP2 FCHSD2 FER FERMT1 FERMT2 FERMT3 FYB1 HEG1 HMCN1 ITGA3 ITGB1 ITGB6 JAML KAZN KCND2 KDR KRIT1 LIMD1 LPP LPXN MAP2K1 MIP NPHP1
PACSIN2 PCDH12 PECAM1 PERP PKN2 PKP2 PKP3 PKP4 PLEC PPL PRX PTK7 PTPRJ PTPRU RAPGEF2 SCN5A SLC3A2 SNTA1 SNTB1 SNTB2 SORBS2 SORBS3 TLN2 TRIP6 UBE2D4
VASP WWP1 XIRP2
